GO term: sperm end piece
Species: Gallus gallus
Database: Gene Ontology annotations
Description: The short tip of the sperm flagellum, adjacent to the sperm principal piece and furthest from the sperm head, which contains only the axoneme surrounded by the plasma membrane.
Identifier: GO:0097229
Parent terms: is a cellular anatomical structure; part of sperm flagellum
Aspect: cellular component
Evidence codes: IEA electronic annotation

Genes annotated directly: located in, IEA (13):
- CCDC34 (coiled-coil domain containing 34)
- CFAP45 (cilia and flagella associated protein 45)
- SPACA9 (sperm acrosome associated 9)
- TUBB1 (tubulin beta 1 class VI)
- UNC119B (unc-119 lipid binding chaperone B)
- DNALI1 (dynein axonemal light intermediate chain 1)
- DNAJB13 (DnaJ heat shock protein family (Hsp40) member B13)
- DNAH9 (dynein axonemal heavy chain 9)
- A0A8V0YN14
- MNS1 (meiosis specific nuclear structural 1)
- DNAH17 (dynein axonemal heavy chain 17)
- TUBB3 (tubulin, beta 3 class III)
- GAS8 (growth arrest specific 8)
